Relations of Homo sapiens CRIP3 in curated interaction databases, through Pathway Commons

CRIP3 interacts with FHL3 (IntAct/BioGRID) [PMID 32296183]; PLOD3 (IntAct/BioGRID) [PMID 32296183].